# GOBP_RESPONSE_TO_ENDOGENOUS_STIMULUS

Organism: Homo sapiens
Source: MSigDB 2026.2.Hs, GO biological process

response to endogenous stimulus

Members (1465):
ASCL1, BCHE, BCL9L, MYD88, BACE1, EIF2B1, PKLR, SOCS5, STC2, TWF2, MIR143, POSTN, HCRTR2, FUT7, LBH, PIN1, WNK4, WNT7A, HYAL1, DUSP3, ZEB2, ELK1, SST, GLG1, FGF5,
POR, FGF10, TRIM16, IL1RN, SLX4, SPRED1, PPP5C, CDO1, WNT10A, NPTN, FERMT1, CHUK, CD109, OXT, PIP4K2C, CHRDL1, ACOD1, PIK3R1, FBN1, NR4A3, GDF1, INHBA, CPNE3, MAP3K7, AANAT,
CSHL1, LMO3, CALCR, VWA2, MIR885, PNPLA3, IRS1, ITGA5, MYOCD, IBSP, PSG9, REG1B, HIPK2, FAM89B, ZBTB7A, RARA, SH3RF1, FLRT2, YWHAG, PIK3CB, CCR7, VDR, FOXO4, NFIA, UBR5,
INTS9, STEAP2, TGFB2, GSTM3, PRKCG, UGT1A4, HTRA2, PIM1, SHC1, IGFBP2, TGFBR1, RBPJ, HTRA4, CTSH, LHX1, DLX3, AR, TBX2, MIR125B1, INHBB, PDE3B, IGF2, HAS2, CCL5, NPFFR2,
SAFB2, ZFYVE27, SERPINF1, SPART, ADRA2A, RHOXF1, GSK3A, EZH2, FURIN, NCK1, RIPK1, CADM4, GFRA1, CNOT2, ADTRP, OCSTAMP, TSHR, MIR1-1, REST, MIRLET7A1, FSHB, MARS1, MGARP, AKT3, RPS6KB1,
MAPK14, CFLAR, OTOP1, MIR520C, MIR195, PGRMC2, NTF4, GPR22, RAF1, SAFB, BTG2, LTA4H, LDLRAD4, GDF7, STK16, URI1, TFPI, TOP1, UGCG, UGT1A10, PRKAR2A, MIR98, ATP1A3, RNF111, NBL1,
UFSP2, MIR323A, SLC34A2, MIR100, PRAME, GDF6, CYFIP2, PRMT1, CARM1, NKX6-1, CSK, TRARG1, HOXA11, UCN3, WT1, LTBP4, RPL27, PDPK1, PRKD1, TIMP3, CAV2, FLRT1, CYP11B2, KLF3, PTPRE,
TGIF1, SESN3, ROBO2, LPIN3, SNCA, FNDC4, ADRA1A, PIK3CD, PIP4K2B, ARID5A, AVP, GCNT2, PKN1, LRP6, GH1, DUSP22, LATS2, FLRT3, MIR106A, PTF1A, RACK1, MIR379, FLT1, F7, HES5,
GNRH1, TIMP4, MIR373, PTGER4, CASK, PTGFR, GREM2, CRY2, CDH13, SMAD2, MIR372, MIR146A, FRS2, TBC1D7, SNX6, TFAP2B, UCP1, NREP, SAP30L, DLL4, IL23R, PGF, FBXL15, SUDS3, FBH1,
SPRY1, STAT2, DEFA3, MIR27A, ZFYVE9, TMEM100, SCNN1D, BRMS1L, MSI1, PRKCA, CALCOCO1, IDH1, JAK1, VWC2, SORBS1, HSPA8, BMP6, CREB3L1, NFE2L2, GCG, EDN1, LEFTY1, PRKAR1A, SRSF6, TRIM24,
MAGI2, RBM14, MMP2, PIK3R2, ZBTB7B, BECN1, IRS2, PDE8A, OPRK1, VSTM2A, EP300, FRS3, ZDHHC7, KRAS, NOTCH1, ANKRD13C, RB1, GPR155, LGMN, PTPN11, A1BG, ILK, NCOA2, LANCL2, PPARGC1B,
LEMD3, FOXA1, BCAR1, NRP2, PARK7, WBP2, ARSB, KLF4, SOX9, TMEM119, PTPN1, MSTN, CA2, CITED2, CCN1, FGF8, SMAD5, TICAM1, FGFR1, SLC26A6, ERFE, CSNK2B, CFL1, NEFL, MAP2K5,
TP63, WNT4, CREBBP, RBBP5, CAV1, AHCYL1, ABCC8, CTNNA1, NR4A1, GDF10, SPRY4, CIB1, ESRRB, CYP26B1, INSRR, SOST, ATP2B1, STK11, IDE, GNRHR, HPGD, MIR93, ACR, PRMT5, AMHR2,
MTOR, GTF2H1, SOCS7, RETN, INPP5K, CSF2RA, MIR181A2, MIR4632, PCSK6, SMAD5-AS1, DUSP6, HDAC2, CCL21, FGB, AREG, DHCR24, IL17F, OSTN, SLC5A5, DENND4C, KDM5B, LCAT, CSN1S1, SCGB2A1, FSHR,
MIR10A, BBS2, GLP1R, TXNIP, BMP5, FST, HDAC1, MME, FGF3, MAPK1, MYO5A, KDM5D, HCLS1, KDM4C, ACVR1, PDGFRB, SLC2A1, PDGFRL, AKAP8, GATA3, FGFR4, HPN, CNOT1, GRB10, MAPT,
C2CD5, GRB14, NUMA1, JCAD, CXCL13, FASLG, MC4R, TAF1, TSHB, RXRG, TYK2, NPFFR1, MBD5, SMAD1, MIR1298, AKT1S1, RXRB, MIR19B1, FKBP1A, WFIKKN1, NKX3-1, AGTR1, ID1, SSTR5, CD81,
EDNRA, GDF3, HDAC6, MIR1224, DKK3, UBE2O, KDR, SOCS1, SFRP1, PIK3C2A, MIR296, PDCD7, NTRK2, SULF1, CSH1, LOX, FYN, HHEX, MIR19A, SINHCAF, MEGF8, MAP2K1, MDM2, DMD, TCF7L2,
PRKCZ, BSG, ENSG00000274276, NDNF, LHB, TRIM71, CD24, CALM3, CCKAR, IGFBP1, STAT1, JAK3, CYP26A1, NSMF, PDCD6, AKR1C1, DLX5, SMOC2, TRIP4, TGFBR2, PID1, KLF11, GNRHR2, AXIN2, ZDHHC17,
KANK1, STAT6, CILP, DNAAF4, SLC27A1, SOX2, CDK12, ABCA2, PTGDS, PRKN, RHOQ, ARK2C, TWSG1, CD9, CHURC1, PTPRK, ASIP, MIR342, MED1, SCGB1A1, FFAR3, SFR1, PDGFRA, ELAPOR2, UGT1A9,
HDAC5, MUS81, GPLD1, MIR302A, SPHK1, PAX8, SKI, KIF16B, DYNC1LI2, HEYL, NR1D1, VPS18, HSPA9, PRDM16, PDGFD, SOX10, TNFSF4, STC1, GCK, SIN3A, TOMM70, POMC, STXBP4, SLC24A4, TMEM108,
MAPK7, CYC1, VEGFB, PTGER1, CALR, BMPER, RUNX2, GAREM1, NCOA4, RCAN1, GIPC1, POU4F2, WNT2, CRHR2, RXFP2, EMILIN1, C1orf116, FGF20, VEGFA, SLC2A10, KNSTRN, ERN1, USP8, DOCK3, CDC6,
CNOT9, BRCA1, LTBP2, CHRDL2, MMP19, SLIT3, MIR212, E2F1, GCLC, CSTF2, TET1, PLK5, RELA, DHRS3, MIR210, NLK, FBXO43, HGF, EHD1, PTPN12, TBX1, ADCY4, RDX, ITGB1BP1, SIK2,
RARB, AVPR2, CSNK1E, FGF21, PAK2, MIRLET7B, STUB1, FOS, FGF9, RAB10, CACNA1H, GLP2R, GSTP1, CTSS, RAB14, KANK2, MIR199A1, AGL, RNF6, ANGPT2, MIR29B1, PTH, NCOR1, PIAS2, ASPN,
SCNN1A, MCM7, ZBED3, MIR20A, NR5A2, SYAP1, SCUBE2, FCER1G, OSBPL8, SFRP4, PTPRC, SHOC2, PRKACA, GHSR, RAMP1, EPN2, GREM1, TRERF1, OR51E2, RBBP7, ARRB2, KLF5, GNAQ, FLT4, UBE2D1,
THBS1, FIBP, FGF23, GRM5, NFKB1, UCN, APPL1, MIR9-1, PALS1, USP9Y, SOSTDC1, NKX2-2, APOE, SLC30A10, DDIT3, MIA3, SOX6, FGFR2, NCOA6, FOXO1, GPR150, OPRD1, HRAS, RUNX3, SMAD7,
PEG10, FGFR3, FOXC2, HMGCS2, BMPR1B, PRL, ENG, NR2F2, BMP10, NR5A1, CALCA, OGT, CRHBP, APPL2, DDIT4, PNPT1, NFKBIZ, TBC1D4, MIR376C, SMAD4, PKD1L1, DCN, MIR302C, PLA2G1B, UBA5,
GHR, MIR23A, NTRK3, EME1, SLC25A33, C1QTNF12, PRKCI, KLF2, CDH3, UGT1A8, HSPA1B, TSPO, PDCD5, UBE2L3, MIR573, SH3GL2, SCUBE1, ESR2, FOSB, RAPGEF1, LPIN2, RBBP4, ASS1, NUCKS1, CTNNB1,
EIF4A3, PTPN2, PROX1, PDCD4, HSPA1A, SPI1, RAMP2, TFAP4, PHB1, FNTA, SLC39A5, MIR503, KMT2A, FBXW8, HIF1AN, ROCK2, EGR1, TMEM204, EREG, BRD8, ANKRD1, AIFM1, ABL1, FGF17, FABP3,
HYAL2, SERPINB9, HJV, CCDC62, CUL1, ERP29, HIVEP1, PTGER2, AKT2, MIR149, ABCA3, ADAMTS3, COL3A1, ACTN4, PTK2, SOCS2, THRA, ADAM17, LUM, SMAD6, EDNRB, TBX20, UGT1A6, GRB2, SNRNP70,
VEGFC, SLC27A4, CCNA2, LATS1, MIR199B, SLC6A3, SKOR1, GRIA1, PAK1, BMP7, INSR, HSD11B2, VTN, COL1A1, ERRFI1, FHL2, GCLM, ITGB5, ITGB3, SCN11A, ACVR1C, MIR107, MIR183, BMPR2, GSK3B,
CASP3, MAP2K3, CYFIP1, GAB1, ITGB1, BPTF, VPS54, BMP2, FERMT2, FER, ACAT1, CER1, HES1, PAQR8, SLC26A5, PELP1, CYBB, GNB1, PAQR7, THRB, TRIM63, CITED4, TAT, SIRT1, OTC,
MIR145, CRK, CGB3, FECH, BLVRB, SPRY2, ADIPOR2, CELA2A, TMF1, PCNA, SRD5A2, VWC2L, MIR200C, ADCY5, EEF2K, PXN, EID2, SSTR4, VASN, ZFP36L1, CCL2, SCNN1G, GNAI1, SHISA2, STAT5A,
CPEB2, PRKAR1B, SRF, BCL2L11, GNG2, UPRT, FOXC1, LIMS1, SSTR2, QRFPR, SLC39A14, FOXE1, SLC10A1, SOX30, GDF2, ATP5F1A, SP7, NR0B1, SPRED3, YY1, PRKAA1, BAG4, IQGAP1, RAB13, PADI2,
EGFR, FGF1, MIR214, CEP128, DUSP1, SLC34A1, SP100, PHIP, GHRHR, RBX1, PRLH, FGFBP3, REG3A, SLC9A1, WNT7B, ADCY2, DDX17, AGTR2, NOG, DDRGK1, ALPL, FGF16, MIR17, IL17RD, TMEM53,
RARRES2, CPN1, LPL, MIR16-1, SMAD3, SRSF5, TREM2, RWDD1, PTPRU, RAB35, KCNQ1, GOT1, ASXL1, GIT1, HNRNPU, MIR196A1, SCGB2A2, NDEL1, MZB1, DLL1, MIR758, FBXW7-AS1, APC, IL10, PPP1R9B,
GALNT3, HADH, NOS1, GPI, ATF2, HAS1, FGFRL1, KLF9, PARP1, CITED1, LTBP3, MIR92A1, PRKAA2, NPPA, NR2C1, AGTRAP, SELENOS, GHRL, CAT, PRKCD, MIR135A1, GAL, IRS4, ADCY6, HSPB1,
RAMP3, LRP5, GPER1, NCOA3, INS, MEAK7, BDNF, RAP1A, SRD5A1, BCAR3, FGF6, GKAP1, HSP90AA1, CYP11A1, WNT1, S100B, RGMA, MIR204, ADAMTSL2, EIF2B4, GATA4, ABHD2, TGFB1I1, SRARP, GATA6,
FBP1, CDKN1C, PKD2, ING2, MIR140, NODAL, CCND1, USP26, SMURF2, BMAL1, ADGRG1, JAK2, ZNF366, PLA2G2A, ROBO1, MAPKAP1, BCAS3, XIAP, CUL3, DDX5, APP, NGLY1, YWHAH, DSTYK, EFCAB6,
FAT1, SREBF2, ESRRA, EPRS1, SLC4A7, FGF22, CAPN10, BBS4, STMN2, NRXN1, MIR497, UGT1A7, GDF15, CRIPTO, WWOX, SDCBP, IER2, ROCK1, PROKR1, OTX2, PGR, HIF1A, GH2, KAT2B, PDGFB,
STK39, FSTL3, COL4A2, SOX5, NUDC, CES1, CGA, CAD, REG3G, CYP11B1, MIR142, CBL, YAP1, CRHR1, TIMP1, NR2E1, GPR173, TCF21, CCL19, MIR498, BRMS1, RAB31, SYK, ACVRL1, MKKS,
TSC2, CTSB, MIR30B, SNW1, KIDINS220, FLT3, HSP90B1, MIR27B, MTSS2, EGLN2, ESR1, POU5F1, ARID4B, OXCT1, UCN2, VEPH1, EEF1A1, DAG1, APLN, HSP90AB1, MIR493, PRMT2, SLC22A12, LEFTY2, ADCY3,
STAT5B, FOXD1, ZMIZ1, MIR18A, SNX5, ADCY7, HCRTR1, MAP1B, FAM107A, TIMP2, NKX2-1, NR4A2, RGCC, MIR26A1, AKR1C4, SMAD9, SCUBE3, DNM3OS, AGRP, HTRA3, CACYBP, WFIKKN2, PPARG, LONP1, APAF1,
CASR, UBE3A, UGT1A5, ANGPTL3, PRLR, SLC2A4, PHOX2B, MAPK3, DHH, NOS3, IL12A, PDX1, JUND, SCX, WNT5A, DAB2, MAS1, PITX3, TLR6, IGFBP7, GLB1, ALAS1, AKT1, PROKR2, SLC12A3,
CHRD, TRIM33, SKOR2, TAC1, EPO, TIGAR, PHEX, MICOS10-NBL1, GDF9, PPARA, SHCBP1, CEACAM1, CARTPT, UFM1, TBX21, CYP24A1, COL1A2, ASH2L, CORO1B, SPRY3, MMRN2, NEUROD1, ANG, HGS, CD36,
GABRB1, LRG1, TCF12, KAT2A, IGF1, AVPR1B, PCK2, ADCY9, IL22, CRB2, ZNF703, MMP14, KLF15, ECHDC3, FKBP8, DSG1, IGF1R, CPS1, HNF4A, MIR490, MIR103A1, MT3, PPP1R8, IL1B, CASP9,
ABCA1, SPRED2, PDE3A, SCNN1B, CCBE1, CXCL12, LPIN1, DLX1, NR1H4, ENPP1, SP1, ZNF423, TRIM25, REG1A, LRIT3, KBTBD2, ESRRG, BAIAP2, MIR424, UGT1A1, CLDN1, STAT4, ARID4A, HFE, MIR10B,
LRP8, VPS11, USP15, SNAI2, FEZ1, DAB2IP, ITGA2, PIP4K2A, PIK3R3, DEFA1, SAP30, ATP2B4, TNFAIP6, SNX25, MIRLET7G, UBE2D3, AKR1C2, MIR30A, NRP1, NR1H3, IL12B, SLIT2, SSTR3, HDAC9, RAP1GAP,
KDM1A, DEFA1B, EIF2B5, MEIS2, RAPGEF2, ARF6, RNF14, LYN, NGF, EIF2B2, PKM, SOS1, ACE, TGFBRAP1, SRC, RARG, ADCY8, EIF6, ZFHX3, CD68, BLOC1S6, FGF19, KRT19, NRROS, MTCL2,
ME1, FGF2, SRSF4, CUL7, EEF2, INSIG1, LEPROT, CTBP2, FOXO3, PRKD2, TSC22D1, ZFP36L2, AHSG, INSIG2, MIR329-1, GAS1, ACTA2, TACR1, ZNF764, DOK5, NCOR2, STRAP, CA3, SACK1G, RAB8A,
RERG, SH2B2, FOLR1, SOX11, PRKAR2B, PCSK9, NTRK1, MIR208A, KCP, GALP, UGT1A3, PER1, CRIM1, IGFBP5, STRN3, MIR302B, TPR, GDF11, MTMR4, CRKL, ALAD, ARPC1B, PCK1, VEGFD, DDX54,
GNAS, TGFBR3, PTGDR, KCNC1, MN1, TRIM68, ZNF451, CTSL, ACTN2, CXCL8, PPM1A, MIRLET7F1, RBFOX2, DNAI1, AQP1, PIK3CA, FOXP1, MIR339, NR1D2, NR3C2, CIDEA, NPR2, AGT, VIL1, STAT3,
PLCB1, OXTR, MAPKAPK2, TSPAN32, EGR3, PDE2A, NR2E3, AKR1C3, RXFP1, TNFRSF11A, USF1, DAND5, TSC1, MDK, ADAM9, MXRA5, LEP, ANGPT1, TNS2, LEPR, PRKCQ, DAXX, MEF2C, MT-ND3, ADIPOR1,
ATP1A1, WASF1, SOS2, RXRA, NONO, GPX1, GCGR, NEDD4, RBPMS2, TRPV4, TFF1, ARNT, CSH2, EMD, PTGDR2, MIR21, UCP3, JUNB, CD38, NOS2, UFL1, AVPR1A, SREBF1, ADIPOQ, FOXH1,
ANXA1, MIR15B, KCNC2, BMPR1A, ERBB2, G6PC1, TGFBR3L, MYO1C, XCL1, CLOCK, BAMBI, MIR101-1, USP9X, PRKDC, TDO2, SORT1, BMP8B, FGF4, LDLR, TRIB3, SORL1, KMT2D, CLDN4, HMGA2, BGLAP,
ZPR1, ING1, EPHA2, CLDN5, ADAMTS7, JUN, HOXA10, ARPC3, LRRC32, SAP130, MT1G, TGFB1, SMARCA4, PRKCB, MIR15A, FLCN, MIR130A, MIR361, PENK, SKP1, PDK4, ISL1, PMEPA1, CPEB1, PLPP1,
ACVR1B, MIR1271, SULF2, SMURF1, KDM3A, CAMK2A, PBLD, PPP3CA, EIF2B3, LRP2, PAGR1, ADAMTS12, RGMB, CDH5, MIR4286, ZFP36, CYP26C1, NUS1, ACVR2B, ACAP2, NCOA1, LHCGR, SEMA6A, GATA1, HCN2,
AP3S1, BMP4, BMP8A, HRG, ATP1A2, TGFB3, PPARD, KLF1, ITGB2, SSTR1, XBP1, CEP57, PDK2, IL4, TADA3, TRH, KL, CBS, CREB1, NR3C1, FGF18, ITGA3, CST11, NTF3, CTSD,
GPC1, GBA1, TNF, CD63, MEN1, GDF5, ZYX, P2RY1, ADCY1, CLDN18, PLN, MYC, TLR4, FGF7, SMC1A, OVOL2, CACNA2D3, CYP27B1, CD44, CCN3, UCP2, PLCG1, IL6, CDKN2B, ADISSP,
FMOD, EHD4, CARD9, LCN2, SPP1, FBN2, VAMP2, SPINT1, DDR2, NR1H2, HAP1, CYBA, SKIL, ACVR2A, CRY1

Exact source: GO:0009719
